# tumor necrosis factor-mediated signaling pathway

Organism: Rattus norvegicus
Source: Gene Ontology annotations
Aspect: biological process
Evidence codes: IBA biological aspect of ancestor; IEA electronic annotation; IMP mutant phenotype; ISO sequence orthology

The series of molecular signals initiated by tumor necrosis factor binding to its receptor on the surface of a cell, and ending with the regulation of a downstream cellular process, e.g. transcription.

Genes annotated directly (12):
- Traf1 (TNF receptor-associated factor 1): involved in, IBA
- Umod (uromodulin): acts upstream of or within, ISO
- Krt8 (keratin 8): acts upstream of or within, ISO
- Traf2 (Tnf receptor-associated factor 2): involved in, IMP PMID:10713108; IMP PMID:20967881; IEA; IBA; 1 more
- Tnfsf11 (TNF superfamily member 11): acts upstream of or within, ISO | involved in, ISO
- Krt18 (keratin 18): acts upstream of or within, ISO
- Tnfrsf1a (TNF receptor superfamily member 1A): involved in, IMP PMID:20967881; IEA; ISO
- Tmsb4x (thymosin beta 4, X-linked): acts upstream of or within positive effect, ISO
- Ikbkb (inhibitor of nuclear factor kappa B kinase subunit beta): involved in, IBA; ISO
- Tnf (tumor necrosis factor): acts upstream of or within, ISO | involved in, IMP (occurs in aortic smooth muscle cell; causally upstream of positive regulation of fractalkine production) PMID:12729461; IBA; IEA; ISO
- Tnfsf18 (TNF superfamily member 18): involved in, IEA; IBA; ISO
- Tnfrsf11a (TNF receptor superfamily member 11A): involved in, IBA; IEA; ISO

Genes annotated directly: involved in, IEA; ISO (10):
- Aim2 (absent in melanoma 2)
- Card14 (caspase recruitment domain family, member 14)
- Chuk (component of inhibitor of nuclear factor kappa B kinase complex)
- Foxo3 (forkhead box O3)
- Jak2 (Janus kinase 2)
- Plvap (plasmalemma vesicle associated protein)
- Pycard (PYD and CARD domain containing)
- Tnfsf13b (TNF superfamily member 13b)
- Traf3 (Tnf receptor-associated factor 3)
- Traf5 (TNF receptor-associated factor 5)

Genes annotated directly: involved in, ISO (26):
Actn4 Adam17 Arhgef2 Commd7 Dab2ip Eif5a Ilk Lims1 Mapk14 Mir34a Nfkb1 Nfkbia Nr2c2 Nsmaf Ptk2b Rela Rraga St18 Stat1 Stat4 Tifa Tp53 Tradd Traf3ip2 Traf6
Txndc17

Genes annotated directly: involved in, IEA (9):
Snx29, Birc2, Eda2r, Tnfrsf18, Tnfrsf13c, Fas, Tnfrsf4, Cd70, Tnfrsf1b

Identifier: GO:0033209
Synonyms: tumor necrosis factor-mediated signalling pathway
Parent terms: is a cytokine-mediated signaling pathway; part of cellular response to tumor necrosis factor
